# gamma-glutamylcyclotransferase activity

Organism: Caenorhabditis elegans
Source: Gene Ontology annotations
Aspect: molecular function
Evidence codes: IBA biological aspect of ancestor; IEA electronic annotation

Catalysis of the reaction: (5-L-glutamyl)-L-amino acid = 5-oxoproline + L-amino acid.

Genes annotated directly (1):
- C44B7.7 (gamma-glutamylcyclotransferase): enables, IEA; IBA

Identifier: GO:0003839
Synonyms: (5-L-glutamyl)-L-amino-acid 5-glutamyltransferase (cyclizing); gamma-glutamyl-amino acid cyclotransferase activity; gamma-L-glutamylcyclotransferase activity; L-glutamic cyclase activity
Parent terms: is a amidine-lyase activity
